# negative regulation of response to endoplasmic reticulum stress

Organism: Xenopus tropicalis
Source: Gene Ontology annotations
Aspect: biological process
Evidence codes: IEA electronic annotation

Any process that stops, prevents or reduces the frequency, rate or extent of a response to endoplasmic reticulum stress.

Genes annotated directly (1):
- wfs1 (Wolfram syndrome 1 (wolframin)): acts upstream of or within, IEA

Further genes annotated to more specific terms (9):
- usp14 (ubiquitin specific peptidase 14)
- nck1 (NCK adaptor protein 1)
- LOC100485206 (volume-regulated anion channel subunit LRRC8C)
- paip2b (poly(A) binding protein interacting protein 2B)
- herpud1 (homocysteine inducible ER protein with ubiquitin like domain 1)
- nck2 (NCK adaptor protein 2)
- ptpn1 (protein tyrosine phosphatase non-receptor type 1)
- syvn1 (synoviolin 1)
- svip (small VCP/p97-interacting protein)

Identifier: GO:1903573
Synonyms: down regulation of cellular response to endoplasmic reticulum stress; down regulation of ER stress response; down regulation of response to endoplasmic reticulum stress; down regulation of response to ER stress; down-regulation of cellular response to endoplasmic reticulum stress; down-regulation of ER stress response
Parent terms: is a negative regulation of cellular process; is a negative regulation of response to stimulus; is a regulation of response to endoplasmic reticulum stress
Regulates: negatively regulates response to endoplasmic reticulum stress
Child terms with annotated genes: negative regulation of endoplasmic reticulum unfolded protein response (4); negative regulation of endoplasmic reticulum stress-induced intrinsic apoptotic signaling pathway (3); negative regulation of ERAD pathway (2)
